Organism: Homo sapiens
Source: ChEA3, GTEx co-expression library
Content: the 300 genes whose expression follows the factor's most closely across GTEx samples

Co-expressed genes (300):
PIAS2, GRK4, MROH8, CABLES2, SSX2IP, TDRKH, MFF, TLCD3B, DDX25, HEATR4, TBPL1, KLHDC3, GKAP1, ZFHX2, MCMDC2, PDZD9, CIBAR1, AMZ2, BSN-DT, PGP, ZNF546, CDKL3, KLHDC9, STPG1, ABCA17P,
ELP5, SPATA7, HIRIP3, EPHA6, MARCHF11, CCDC136, EFCAB5, NKAPL, AFG1L, PRC1-AS1, DPY19L2P4, CLGN, CCDC91, ZNF569, TTBK2, C16orf86, CCDC62, ZFAND4, PPM1E, DRC5, MORC2-AS1, ZNF571-AS1, SCAND3, LCA5L, POMT1,
LINC02395, ZMYND12, KIF9, FAM229B, YPEL1, FAM135B, OSCP1, C2orf42, CATSPERT, ZC2HC1C, AARSD1, CCDC7, CFAP206, FAM216A, BRDT, PPP1R2B, IFT22, MLF1, ADAM30, OPN5, CFAP53, SPATA16, FAM220A, SRSF12, LRRC27,
TDRD6, SLCO6A1, PIH1D2, NME5, SPATA4, LIAT1, TPD52L3, PTDSS2, SPATA17, CATSPER2, ADAD1, TTLL13, CCDC110, DRG1, FBXW10, PAPOLB, GK2, MTNAP1, ADAM18, KDM4D, CT62, SLC9B1, PPP3R2, PCM1, HYLS1,
ANKRD7, MORN2, ADNP-AS1, COPRS, DNAJC5G, PAFAH1B1, NEK10, PABPC3, SPATA24, BOLL, MAEL, CCDC180, COIL, LDHC, EIF4G3, TTC29, CCT6B, ZPBP, DBIL5P, DEUP1, C1orf94, WDR97, LRRIQ3, LRRC73, SSMEM1,
SOX30, C4orf17, IQUB, NDUFAF3, ROPN1B, SOHLH2, RFPL3S, MROH2B, KIF4B, HSF5, AGBL5, CCDC83, TCP10L, ZBTB20, TSBP1, HDGFL1, PDHA2, TSGA10IP, SEPTIN12, KCNU1, SYCE1, LINC01289, ZNF821, ABHD1, ADAM32,
F11-AS1, TTLL5, C1orf185, BIRC8, ODAD4, AKAP3, FAM186B, GTF2A2, CATSPERE, SMAD1-AS2, REC114, SPATS1, PRPS1L1, CAGE1, LNP1, MIR663AHG, TPTE2, CCDC87, ASB17, SPATA31G1, ADAM21, UBE2N, LINC01304, TMEM202, MNS1,
SUGP2, MEIOC, ROPN1, ROCK1P1, FIMP1, GLIPR1L2, TULP2, AURKC, CUL3, CCDC89, RPGRIP1, GALNTL5, MCHR2-AS1, RNF113B, DAB1-AS1, BOD1L2, RNF32, NDUFV2-AS1, TMPRSS12, ROPN1L, QRICH2, PGK2, HDGFL2, CFAP184, ODF2,
C1orf56, SRPK2, ATP1A4, ACRV1, ADAM2, IL13, UBE2L5, FUZ, DPCD, DYDC1, TCP11, MGAT4D, CATSPER3, SPACA1, C11orf65, DNAI7, NDUFAF7, SUN3, TEKT3, CCDC42, ADAM29, CFAP210, CDKN3, PRSS54, DHX30,
WDR88, SHCBP1L, EFCAB6, PIPSL, LINC02396, CATSPERG, CIMIP6, UBE2U, LINC02125, LINC01210, ERICH6, DCC, EQTN, SAMD15, TKTL2, CALR3, CCNA1, DRC10, GTSF1, STKLD1, RGSL1, IGSF11-AS1, CXorf58, FAM170A, SPAM1,
STARD6, KRT18P55, GOT1L1, AGBL3, CHCT1, SPA17, RSPH6A, KIF2B, RNF148, TSNAXIP1, ST7-OT4, ACRBP, RPL10L, DDX20, DNAAF8, SPESP1, NUP210L, SPATA33, PRKACG, BTG4, C16orf95, CASC16, LEKR1, TSSK4, PFN4,
RGPD4-DT, DYRK4, C16orf96, WDR87, CCDC63, THOP1, TRIM36, LINC00301, TSACC, USP29, TMEM225, LYZL1, C22orf23, MKRN2, DYNLT2, TUBG1, LINC02901, ODAD2, LINC00690, TEX55, MORN5, ZNF473, ADAM20, LINC01676, PRKAR2A-AS1

Transcription factor: ZNF233 (zinc finger protein 233)
